# Spondylocostal Dysostosis, Autosomal Recessive

Organism: Homo sapiens
Source: Rat Genome Database disease ontology annotations
Evidence codes: EXP inferred from experiment

Genes annotated directly: EXP from CTD (5):
MESP2 HES7 DLL3 LFNG RIPPLY2

Further genes annotated to more specific terms (1):
DMRT2

Identifier: DOID:9006006
Synonyms: COSTOVERTEBRAL DYSPLASIA; VERTEBRAL ANOMALIES
Parent terms: is a spondylocostal dysostosis; is a autosomal recessive disease
Child terms with annotated genes: spondylocostal dysostosis 7 (1); spondylocostal dysostosis 6 (1); spondylocostal dysostosis 3 (1); spondylocostal dysostosis 2 (1); spondylocostal dysostosis 4 (1); spondylocostal dysostosis 1 (2)
